positive regulation of glycoprotein biosynthetic process
Drosophila melanogaster, Gene Ontology annotations

Any process that increases the rate, frequency, or extent of the chemical reactions and pathways resulting in the formation of a glycoprotein, a protein that contains covalently bound glycose (i.e. monosaccharide) residues; the glycose occurs most commonly as oligosaccharide or fairly small polysaccharide but occasionally as monosaccharide.

Identifier: GO:0010560
Parent terms: is a positive regulation of macromolecule biosynthetic process; is a regulation of glycoprotein biosynthetic process; is a positive regulation of glycoprotein metabolic process
Regulates: positively regulates glycoprotein biosynthetic process
Aspect: biological process
Evidence codes: IMP mutant phenotype

Genes annotated directly (1):
- senju (senju): involved in, IMP PMID:25901322
